Organism: Homo sapiens
Source: Enrichr library Rare Diseases AutoRIF ARCHS4 Predictions
Set type: genes associated with a disease
Resource: https://amp.pharm.mssm.edu/geneshot/

Genes (200):
ABCA13, ADGB, AGBL2, AK7, AKAP14, ALDH3B1, ANKRD66, APOBEC4, ARMC3, BPIFB1, C11orf16, C11orf97, C1orf87, C2orf81, C6orf118, C7orf57, CABCOCO1, CAPS, CAPSL, CC2D2A, CCDC122, CCDC146, CCDC17, CCDC190, CCDC30,
CCDC33, CCDC40, CCDC60, CCDC78, CCDC81, CD164L2, CDHR3, CDHR4, CEP126, CETN2, CFAP100, CFAP126, CFAP141, CFAP144, CFAP157, CFAP206, CFAP221, CFAP263, CFAP276, CFAP300, CFAP43, CFAP44, CFAP45, CFAP46, CFAP52,
CFAP53, CFAP54, CFAP57, CFAP65, CFAP69, CFAP70, CFAP73, CFAP90, CFAP91, CHST6, CHST9, CIBAR2, CIMAP3, CIMIP1, CLIC6, CLXN, CNGA4, CR392000.1, CROCC2, CXCL17, CYP2F1, CYP4B1, DCDC1, DCDC2B, DNAAF1,
DNAH10, DNAH11, DNAH12, DNAH2, DNAH3, DNAH5, DNAH6, DNAH7, DNAH9, DNAI1, DNAI2, DNAI3, DNAL1, DNALI1, DRC1, DRC12, DRC3, DRC7, DRC9, DTHD1, DUOX1, DYDC2, DYNLRB2, DZIP1L, ECT2L,
EFCAB12, EFCAB6, EFHB, EFHC1, ERICH3, FAM216B, FAM227A, FAM81B, FANK1, FHAD1, FOXJ1, FRMPD2, GAS2L2, HOATZ, HYDIN, IFT172, IFT22, IFT38, IFT81, INTU, KIAA2012, KIF19, LDLRAD1, LOC102723475, LRRC10B,
LRRC23, LRRC43, LRRC46, LRRC71, LRRC74B, LRTOMT, MAP3K19, MDH1B, MORN5, MS4A8, NEK10, NEK11, NWD1, ODAD1, ODAD2, ODAD3, ODAD4, ODF2L, PLEKHA5, PLEKHG7, PLEKHS1, PPIL6, PRR29, RAB36, RABL2A,
RFX3, ROPN1L, RP11-467J12.4, RSPH1, RSPH10B, RSPH4A, SAXO2, SCGB1A1, SCGB3A1, SNTN, SPA17, SPAG16, SPAG17, SPAG6, SPAG8, SPATA17, SPATA18, SPATA6L, SPEF1, SPEF2, SPMIP6, STK33, STOML3, TCTN1, TCTN2,
TEKT1, TEKT2, TEX26, TEX9, TIPE1, TMEM190, TMEM231, TMEM232, TOGARAM2, TPPP3, TSPAN1, TSPAN19, TTC21A, TTC29, TTLL9, TUBA4B, UBXN10, VWA3A, VWA3B, WDR38, WFDC2, WFDC6, ZBBX, ZMYND10, ZNF474

Set: COACH syndrome
